Transcription factor: ZNF536 (zinc finger protein 536)
Species: Homo sapiens
Database: ChEA3 tissue library, innate immunity
Content: genes co-expressed with the factor in samples of this tissue

Co-expressed genes (300):
CTNND2, DZIP1, SNAP91, PAX3, ZIC1, MAP6, CACHD1, PFN2, ZNF711, RAB6B, VANGL2, POU3F3, ABI2, NCAM2, RBFOX2, NMNAT2, CXADR, PPFIA2, MAGI1, NOL4, DPP10, FNBP1L, KIF5A, GPM6B, ANK2,
NAP1L3, CRMP1, SOX9, SLAIN1, STOX2, WNT3, FAM171A1, RP3-403A15.5, DACH1, MYH10, FEZ1, CLIP3, DLG5, ADGRB3, SDK1, MID1, ADGRL2, ZNF532, SYT11, GRIA4, CASK, KIF21A, FSTL5, RFX4, ELAVL2,
MN1, PDZRN3, IRX2, TOX3, SEMA6A, TMEM178B, SGCB, KIF5C, SOX11, DCLK2, PNMA2, CRB2, NOVA2, NYAP1, MAPK10, PTPRD, CDH2, SV2A, GRIA3, MEX3A, TCAF1, ST8SIA2, RCN2, TUBB2B, FGF11,
KIAA1549, KIAA0408, PEG3, NRG3, DDAH1, MAP2, PCDH10, JAM2, ZIC4, ROBO2, RCOR2, SCHIP1, PAM, PCDH17, MAP9, ROBO1, NOVA1, POU3F2, DLG3, MORN4, FAM171B, DCX, KIAA1549L, NPAS3, SOBP,
AUTS2, AGAP1, SCRN1, NEO1, PCDH7, TRIM9, LRCH2, PGAP4, DLG2, WNK3, GOLGA2P10, EFNB3, RUNX1T1, SMARCA1, DCLK1, NREP, ASXL3, SEPTIN3, EPB41L4B, TMEFF1, GRIA1, EBF2, KIF1A, PAK3, PCDHGB6,
SPTBN1, ARK2C, TTC3, TRIM2, NUDT11, CHL1, ADGRL3, IGDCC4, PCDHB2, DPYSL3, ELMOD1, TMEM47, POU3F4, ARHGEF25, CRISPLD1, SLC35F1, KIF3A, SALL2, KCNQ2, NLGN4X, TJP1, SYT13, GPR161, GPRASP2, ZIC3,
PNMA8A, ZFYVE9, RGMB, CADPS, MTURN, CD24, CASTOR3P, KAZN, ARHGAP21, KIF3C, PHF21B, PRR36, PCDHA6, GLI3, CNTN1, RUFY3, GPM6A, DPYSL5, DPYSL4, FAT3, ZNF423, ZIC2, CACNA2D1, FZD3, PTPN21,
NBEA, SCN3B, PPP1R3C, FMN2, YES1, NCKAP1, ZNF521, MAGI3, MBOAT2, CDK5R1, LRRC4C, GPRASP1, HTATSF1, TMEM132C, DENND2A, PSD2, NCAN, CSRNP3, MYEF2, TMEM200C, LRRC7, MEGF10, ADCY1, SOX1, PRICKLE2,
SCN3A, DBN1, LRRN1, TFAP2B, CPE, SORBS1, USP22, CASD1, CBX1, BSN, SERTAD4, WASF3, MAP1B, CPLX2, IRS1, KIF26B, EFNB2, CNN3, RBFOX1, NOS1AP, DAB2IP, PARD3, NFIA, LSM14A, ARFGEF3,
SYT1, ATCAY, RCN1, FIBIN, CNTN4, CTNNA2, PCDHB10, NINL, B3GALNT1, SNCAIP, GRIA2, APLP1, ST8SIA1, ENAH, PPP1R9A, PGAP1, AKAP6, TENM2, MCF2L, MMP16, EN1, CADM3, NUDT3, HMGN1, PLPPR4,
FRRS1L, TENM3, NRCAM, NR2F2, LDB2, ZNF608, GNG2, NUDT10, FLRT3, GRIK5, UNC5D, ARHGAP39, IL17RD, MSL1, FIGN, PCDHGB7, NRXN1, SGCE, NLGN3, UBE2QL1, PIP4K2B, NDRG4, GNAO1, TUSC3, TMEM35A,
CADM2, FHOD3, DAB1, BCHE, CNTNAP2, DYNC1LI2, RAB3C, PARD3B, PJA1, RFX3, EBF3, BCL9, RSF1, DNALI1, WNK2, MPDZ, PPP2R2B, TAGLN3, TMEFF2, NSG2, RP11-382A20.3, MPP2, LRATD1, L1CAM, ENO2
